Disease: X-linked nephrolithiasis type I
Species: Danio rerio
Database: Alliance of Genome Resources disease annotations
Description: A renal tubular transport disease characterized by proximal renal tubular reabsorptive failure, hypercalciuria, nephrolithiasis, and renal insufficiency with absence of rickets that has material basis in hemizygous or homozygous mutation in the CLCN5 gene on chromosome Xp11.23.
Identifier: DOID:0111798
Synonyms: Nephrolithiasis 1; NEPHROLITHIASIS, X-LINKED RECESSIVE; Nephrolithiasis, X-Linked Recessive, Type 1; NPHL1; Urolithiasis, X-Linked Recessive, Type 1; X-linked nephrolithiasis with renal failure
Parent terms: is a X-linked recessive disease; is a calcium oxalate nephrolithiasis; is a kidney failure; is a renal tubular transport disease
Evidence codes: IEA electronic annotation

Associated genes (2):
- clcn5a (Cl-/H+ antiporter 5a): implicated via orthology, IEA based on CLCN5 (Hsa)
- clcn5b (Cl-/H+ antiporter 5b): implicated via orthology, IEA based on CLCN5 (Hsa)
